Organism: Homo sapiens
Source: DrugCentral

Targets (19):
- ACHE (acetylcholinesterase (Yt blood group)): pIC50 5.649; enzyme
- ADRA2A (adrenoceptor alpha 2A): pKi 5.934; gpcr
- ADRA2B (adrenoceptor alpha 2B): pKi 6.532; gpcr
- ADRA2C (adrenoceptor alpha 2C): pKi 6.545; gpcr
- CHRM1 (cholinergic receptor muscarinic 1): pKi 7.004; gpcr
- CHRM2 (cholinergic receptor muscarinic 2): pKi 6.69; gpcr
- CHRM3 (cholinergic receptor muscarinic 3): pKi 7.092; gpcr
- CHRM4 (cholinergic receptor muscarinic 4): pKi 7.444; gpcr
- CHRM5 (cholinergic receptor muscarinic 5): pKi 7.018; gpcr
- ERBB2 (erb-b2 receptor tyrosine kinase 2): pIC50 5.681; kinase
- FYN (FYN proto-oncogene, Src family tyrosine kinase): pIC50 6.115; kinase
- HTR2A (5-hydroxytryptamine receptor 2A): pKi 7.432; gpcr
- HTR2C (5-hydroxytryptamine receptor 2C): pKi 6.269; gpcr
- KCNH2 (potassium voltage-gated channel subfamily H member 2): pKi 7.051; ion channel
- KISS1R (KISS1 receptor): pKi 5.44; gpcr
- SLC6A2 (solute carrier family 6 member 2): pKi 6.046; transporter
- SLC6A3 (solute carrier family 6 member 3): pKi 5.965; transporter
- SLC6A4 (solute carrier family 6 member 4): pKi 5.888; transporter
- TACR2 (tachykinin receptor 2): pKi 6.192; gpcr

Compound: benzethonium
